Transcription factor: GRHL3 (grainyhead like transcription factor 3) (part 1 of 3)
Species: Homo sapiens
Database: TFLink, small- and large-scale evidence

Targets (10551):
OSBP2, SGSM2, GABRD, VPS4B, ITGB3BP, WWP2, PLEKHA3, FASTK, VPS13D, COBL, SERPINB6, TRIM65, PTGFRN, NOS1AP, UQCC5, CPNE4, POLK, PARP8, SMIM10L2B, ZNF32, COLGALT1, CNP, GLRB, MSMO1, TEAD4,
SLC30A7, ZNF385C, LARGE1, FAM162B, PLCZ1, TMC6, KRT6C, PLEKHM2, MAPK11, FNIP1, TBC1D10A, SH2D7, LAMA5, PGAP1, VMA22, KAT14, FLT4, EDEM1, CD79A, MRPL43, ZHX2, STAP2, FARP1, PTAR1, MISP,
CD81, RAP1GAP2, KAT2A, CRMP1, MIPOL1, NOS1, TVP23C, PRKAR1A, MNMIP1, AKNA, ZFP82, HMOX1, ZFC3H1, ECE2, GXYLT1, PGD, FADS1, SPHKAP, TSPAN4, RNASEH1, DTD2, GAD1, RASSF5, NTNG1, TRIB3,
MYO5C, NFKBIZ, GLIS3, ZC3H18, ARSK, AIF1L, B4GALT5, DAP, EXOSC5, RAD51, RBL2, IGSF9B, DNAL4, BOLA1, SH3RF3, TCF12, FNDC10, SLC61A1, LYPLA1, MTMR2, CPLANE1, SLC10A3, CLPP, CLIP3, PSMA5,
RAB3D, UBXN6, LIMD2, BPIFB6, GBP5, PLTP, FAM228B, MOCS2, CABLES2, OSR1, MCU, CRYBG1, STARD9, SPEG, TMEM259, GLYR1, KIR2DL1, SNF8, NPB, DCDC2, LRRC8D, CUX2, ECHDC1, ZBED5, TGFA,
ALDH9A1, JMJD7, GTF3A, SPAG7, IRF2BPL, HPRT1, LSM10, BORA, OAF, WDR3, EVX1, ACADS, POLR2I, BCKDHA, EPB41L3, CREB1, DIPK1B, ATF5, LRRC8A, ARHGEF7, EPN1, ROR1, KLHL28, DZANK1, SPAG1,
UVSSA, WRAP53, CLIC4, STX1A, RPP25, PSIP1, REPS1, DPP7, IL34, SLC12A9, KCNK7, GNB4, PRDM10, CYP2J2, KRTAP5-11, SUMO2, SMYD4, RIBC2, AKAP8, SYT14, MTA2, HGH1, MACF1, PHF20, TSPAN16,
CA7, NEUROG1, ZNF74, CFAP97, SUMF1, SNURF, DUSP15, HTATSF1, AHCYL2, DALRD3, SLC26A11, POTEH, HTR4, ZNF425, NDUFAF3, P2RX1, EEF1D, TRPC6, SNX24, C8orf44, RASGRP2, CKAP5, HPCAL4, PNPLA1, DPP10,
ZER1, SLC47A2, TCFL5, PGM1, NME4, ESD, IGLV1-40, TAOK3, SGMS2, C2CD3, HIPK1, B4GALNT4, NUP42, CYP1B1, RNFT2, SEC11A, CYP2S1, PRR14, OSTM1, TRERF1, IDNK, NPTX2, SUV39H1, GUSB, PICALM,
SEMA4C, CHRNA3, ZYG11B, SPATA31J1, CASP6, PUM2, PHF2, CCDC126, MBOAT1, HNRNPA3, TMPRSS12, HSF2BP, FIBIN, BBX, KCNIP2, WNK2, LIPA, TAF1C, DLGAP4, EI24, HSP90AB1, NCR1, SBNO2, RRAD, RAB1B,
AK1, NOTCH4, CARD10, TMEM41B, OGFOD3, ISG15, PDXDC1, ZNF212, PPM1M, SEPTIN5, STX2, MED30, MINK1, ATOX1, ANGEL1, XKR5, GPRC5C, KRTAP17-1, ASTN2, ZDHHC13, KRTAP5-1, GOSR2, MEGF10, L3MBTL3, SLMAP,
ZNF276, ARHGAP23, MYRIP, MICALL1, RELN, GRAMD2B, PARN, CRYBA1, NCMAP, COMMD1, CISD2, TPRG1, DCAF6, VAPA, ROBO2, DUOXA2, LINGO1, EXOC6, EFEMP2, TRIM59, RGS9, RTL8B, HBS1L, IFT52, IFT172,
CDK5RAP1, ABCA10, CDK2AP2, SINHCAF, TUNAR, SCAND3, RASSF8, EIF3L, TRIM11, AVPI1, CIMIP2C, OAT, NAIF1, FAM184B, HNRNPA2B1, CALN1, ZBTB39, NUDCD3, TFPI2, TMEM87B, MAP3K1, DNAJB1, NDUFA11, SHOC2, CALCOCO1,
LGR4, HOXB7, LRCH1, WIPF3, FOXH1, NAB1, CRIPAK, ARPC5, STRIP2, SALL3, ITGB4, GNPNAT1, SLC2A4, PRODH2, FOXN4, CFAP418, LPAR2, E2F8, CHST11, ARF4, CSTPP1, SARDH, AP5M1, POLD2, SLC38A11,
TSHZ3, CCDC154, SLC25A16, ARHGEF39, FKBP15, EEFSEC, TENM2, HMGN1, RCE1, SLC6A20, RAD51D, PDE10A, CNOT3, ENKUR, GCKR, SMOC1, METTL16, MRPL30, UFSP2, AP2S1, PLCL2, GLDC, RPL14, AKAP5, IRX1,
PPP1CA, SEC16A, RCBTB1, BAP18, SNAPC3, TIMM44, MASP2, KLK6, ZBTB18, KIF17, SEL1L3, PEAR1, PAK1, CETN1, CHST3, EIF3I, CRYZ, IGFBP6, EMC1, AKTIP, TPPP, CARINH, XAF1, ING1, NKX1-1,
PDE8B, MUC3A, PIEZO1, IMPA2, KCNS1, SEC31B, FAM24B, ACP2, LRRC28, YPEL1, WFDC2, NEDD1, GAL3ST3, SIPA1L1, AANAT, ACER1, TIGD3, LRP4, MND1, DHTKD1, NRP1, HOXD11, PDGFA, REXO4, SOWAHD,
EGFL8, CYP51A1, CZIB, MTIF3, MCM4, NPY5R, OR2H1, SLC44A2, KMT5B, MYO18B, RAB6A, ELFN2, P2RY8, H2AC25, WDR47, JRK, TSC22D2, CDH1, GCDH, TLE2, DMRTA2, RAB34, KIAA1671, NXPH1, KHDRBS2,
SMARCA4, PRDM15, NSL1, SVBP, ADTRP, RNF114, MAP2K2, RPS23, PGAM1, CENPO, RPA2, ALG9, HIPK3, ECH1, SLC60A1, NR4A1, TMEM145, NTMT2, EIF1, MYH11, AP2A2, ANTXR1, UCK1, MMP25, HOXC10,
RGS16, BMERB1, KCNQ2, SLC39A8, GPX7, ABHD15, PRR9, PTGDS, PUSL1, FAM149A, USP43, C6orf136, CTR9, VWDE, GDPD4, CHRM3, ZFP41, CAMKV, ERAP1, PRMT9, CHCT1, HDAC9, GGPS1, KIAA0825, SOX6,
IPO8, MAST1, H3-4, SENP6, CCND2, ZDHHC7, PLEKHM3, MTCH1, UCHL5, DBN1, CEACAM7, TSSK6, ETV5, NR2F1, SLC3A2, TRIM29, TM9SF3, ZNF692, TMEM135, CYB5R5, AGFG1, PSCA, CASP2, ZNF770, SLC15A4,
AK8, LRIG1, PPP1R21, MPG, ZNF653, TNFRSF6B, TBPL2, FNDC4, TIMP1, IL5RA, USB1, GALNT12, TNN, SIRAL1, SMCHD1, ACTR3C, TEDC2, FLRT2, TEX101, GFOD1, PHLDB2, MEF2D, NXPH4, KIF26B, CFL2,
ST3GAL1, EVI5, KCNMA1, RPL31, PYM1, DGLUCY, ATXN2L, MOCS1, ZBED1, GPR160, RBL1, BOC, CORO6, MAP3K4, FLOT1, LYPD4, WDHD1, MBP, ADAMTS1, AKAP7, ZNF529, TRIM26, NOL6, ZMPSTE24, U2AF2,
MAPRE1, FAM193B, TRGV8, ACVRL1, LRRC3B, WSB2, TGOLN2, CDK16, APAF1, HTR6, HSPA2, FOXA3, NME3, LY6D, EIPR1, WASF2, FAM114A1, RPP21, RAD21L1, IL6, EML4, ZNF639, TCP11L2, ZBTB40, MAPKAP1,
INPP5E, NDN, NOL4L, GPBP1, NANOS3, DMRT2, BRSK1, LHCGR, KIAA1614, PPP2CA, TUBGCP2, SYNC, DENND1C, RUSF1, PEX11B, GSTZ1, AADAT, SLC27A5, CEP295, CMYA5, SHANK3, CD22, RXRA, NBEAL2, LSP1,
PRDM11, MBD4, CCN1, POLR2E, TUBB4A, MARCHF6, CALR, MRPL39, CTSC, LAMP3, PHYHD1, C5orf24, RPS28, PPP1R3A, PPP2R1A, PSMG3, MAPKAPK2, CENPF, ABCF1, FASTKD3, AUNIP, CSF1R, NR2F2, RNF135, FHIP1A,
AKAP10, POLM, STOX1, NR4A2, DMXL1, ACVR1, SCPEP1, MAP4K3, PTN, PKM, STX18, SNAI1, DUOXA1, TSR1, SNAP23, MEF2C, MCPH1, ARHGEF12, WDR36, SCAMP2, CLDN23, HES2, JMJD1C, PPM1A, SHH,
POM121, ATPAF2, SLC2A11, CCSER1, BNC2, RAB40AL, UBN1, TSC2, TEX30, NFKB2, APRT, ZNF217, TRADD, DSC2, MMAB, ZNF80, WDR88, KRTAP9-6, UAP1L1, TYMP, GALNT8, GSS, PTPRT, NME2, CBLB,
CTDSP2, CKAP2, MRPL4, HLA-B, MIDEAS, PMPCA, VDR, RELT, JAKMIP1, CEP170, RFX6, MTCL1, MCRS1, MIS18BP1, MISO1, C8orf58, SLC9A3, CTSH, ABCB4, RASSF10, SRSF6, MAST3, RABL6, ZNF583, METTL4,
MYO3A, PHF13, OSBPL1A, TFB2M, CAPN3, ADCK2, EFCAB14, ERN1, CCDC122, ZNF574, PCBP3, CCDC190, EEF1AKMT1, ADAMTS16, NRSN2, GAREM1, COMP, DNAAF8, TRABD, MAP2K1, C1QTNF12, GABRA5, PARK7, KATNAL1, ARAP1,
SPC24, FTHL17, TSPAN15, ZNF76, FLVCR2, HORMAD1, SLC9A2, ERRFI1, TSHZ1, POGLUT3, PLEKHG2, PNPO, OGFRL1, GANAB, GTPBP3, FBXL2, CLCN7, ZFP1, TMEM225B, MPZL1, MYBPC2, DAPK2, FAM53A, NR4A3, CEBPA,
NDST2, HSPG2, OPTN, NOMO2, SEMA3D, GRM6, AMDHD2, FAM171A1, CDK8, RALGDS, PLBD1, PNPLA7, ZMYM6, ZNF221, GALR2, CCDC38, PIBF1, B4GALT7, KLHL29, EBF4, KHDRBS1, MACO1, RNASEH2A, AQP5, C8orf48,
THAP1, EFNA2, EPAS1, BUD31, GRHL1, OR11A1, NR1D2, HES6, ELL3, PCOLCE2, ANO8, STXBP6, USP47, AMMECR1L, OPRD1, SUSD4, IL5, THBS4, HSDL2, MCM9, ACTN1, LUC7L2, TDP2, BHLHA15, ADAMTSL1,
MMP15, SOX7, DENND2B, PSAT1, ZNF362, GABRQ, NUDT8, LSM7, TBC1D13, ATP5F1E, TMBIM4, IGLV3-25, FOXC2, PSMD6, APLP1, RPTOR, CDK2AP1, THAP7, BAIAP2L1, NOD1, SKI, KCNV1, ZFP37, TADA3, MAGOH,
BAHCC1, FICD, NPL, SPOCK1, TRANK1, PHACTR3, TBC1D1, TMEM185B, STRN4, CDK18, GUCA1A, RASGEF1B, ZBTB7C, CEP164, RNF227, RGMA, MTUS2, LRRC37A3, TP53INP2, PYROXD1, DPM1, APEH, PIGX, KLHL12, NOB1,
CMKLR1, EDEM2, FCAMR, CD72, AGBL5, ZNF534, NOXO1, S100B, DAP3, ECD, PROM2, ID2, FBLN2, FAM167A, PPP1CB, CIZ1, ZC3HAV1, ISL1, KRT18, SHROOM3, TAF7L, OAS1, DLX2, ORC2, CYP11A1,
POMT2, MSANTD2, SLC30A10, CDC42EP4, C1QL1, GSG1L, PHF19, APC2, LRIG3, NARF, SIRT6, MACROH2A2, PGBD2, LBX2, ZNF784, SIN3A, SIM2, MYOM3, PTGES3L, STRBP, STK17A, PARVB, PLD6, ERMARD, SPATC1L,
FDX2, LPCAT3, PHLDB3, RHOA, ACP7, HVCN1, PPP5D1P, AP4B1, AARSD1, TRIM32, PPP1R2, ZNF331, ATP2B2, KEAP1, IRX5, BAD, DCAF16, ABCC11, EMC3, CKB, MNAT1, TAP1, FGF11, TRAPPC11, EXOC3,
TRIM13, MEIS3, UBE2V2, SEL1L2, ANPEP, ZNF143, HMGA2, IGSF11, SLC48A1, UBE2L5, STPG2, MAX, URB2, ARTN, SLC29A2, VAT1L, LCMT1, DRD4, SUOX, POGK, TOP6BL, DPY19L2, IGFALS, ORMDL1, EML3,
MAN1A2, STAU2, ADIRF, USP49, ARHGEF6, IL17RD, SYCP3, ORMDL3, SMARCC1, FAF1, NCBP1, POTEC, C2CD4B, INPP5J, MXI1, PFDN4, KIF4B, WRAP73, GOLGA8A, HAGH, PTEN, SLC35H1, ATP5ME, RPL8, CYP26A1,
AJUBA, NPR1, ATF3, ZNF540, POU3F3, ALDOA, VAV2, ALKBH2, EXTL2, ENTPD5, FKBP1C, KRT23, NDUFB2, DEAF1, DPF3, ZNF641, SANBR, RPS6KB1, OGFR, AIRIM, DOK5, IL6ST, SLC35G2, ZIC2, CATSPERZ,
ARPIN-AP3S2, ZNF365, BLVRA, ALDH1L1, DIP2A, TBC1D4, ZNF704, HNRNPH3, INHA, STAC2, ST6GALNAC4, AFG2A, TREX1, TIGD1, PLGRKT, PTPRN2, DCK, SLC26A6, USF1, MINDY4B, SRRM2, RAB40B, SYT16, AP3M2, USP44,
AAR2, FBXW11, P4HB, STYX, INPP5F, TAF3, BIN3, TMEM232, SPRY1, IKZF1, TCF25, EIF2S3B, ACTN3, SYPL2, SYNGR1, TRPV3, MPPE1, SNX17, SIGLECL1, PPP1R17, SCUBE3, TGFB2, MIX23, ATF7IP2, DYNC2I1,
MRPL20, RALY, GID8, MYADM, UBE2F, CDCA2, FOXK1, EFCAB5, PREB, BRINP2, ANKRD62, VPS36, NUDC, ITPRIPL1, NPAP1, RHOQ, ATAD2B, LEMD1, FAM13C, ADAM15, SLC25A13, AGL, NCS1, FOXP1, HSBP1,
CCDC138, GATA5, SNX12, FHIP2B, PXDC1, FBRSL1, RNF31, PIP4K2A, MYO1B, TRHDE, FIGNL1, IREB2, CPEB1, NECTIN2, WDR45, APMAP, STXBP2, PROC, AKAP12, COPS8, SCRN2, SLC25A39, LFNG, RAPGEF1, GARRE1,
KREMEN2, LAMP1, SEPTIN11, SLC2A4RG, VSNL1, NID1, MS4A12, SLC2A9, C3orf80, ZBTB38, ETNK2, UGT1A6, ZNF749, CACUL1, ROGDI, CDC42EP3, LGALS7, ZC3H8, SLC38A12, SETD5, ZCWPW1, MCAT, LMTK2, SYMPK, DTNA,
IGHJ1, DPF2, FARP2, CHST8, GOLGA7B, SSPN, NHSL3, MAP3K2, CALCA, MDFI, RLN3, NLRP1, ANKRD31, ACSM3, SEPTIN9, CFAP184, MEST, ESRRB, AZIN1, PTP4A2, CANX, MAPRE3, PSMD5, EHMT1, XPO5,
KCTD16, ATP6V0E1, SGCB, URGCP, TIFA, ZSCAN1, ARHGEF10, SIGLEC5, ANO9, PIK3AP1, MFSD6, PSME2, SPATA6L, TRIM69, FAM124A, DYRK1A, TBXAS1, SLC38A10, SLC26A7, SLC35A4, C1orf105, GRIN3B, CRTC1, TRBV20-1, ZFPM2,
KCNN3, ANAPC2, PPIA, NEK1, CRLS1, DDX19B, RAP1GAP, ATP8B2, DAB1, HNF4A, CALM3, PLXDC1, CLSTN2, DST, FBXO39, SETD7, MAP6D1, CLEC16A, MRRF, DYNLT2, CEP20, LIMS1, CCDC24, FGF20, SARM1,
IL13, SIKE1, SORL1, AP1B1, ADGRV1, POLR2B, DPYSL3, LYRM9, AHSA2P, SPATA33, C1orf56, LRRC61, TLX3, ARFGAP1, FECH, LRCH3, ACVR2B, GFRA2, PRR16, RGP1, ZFP62, PTPRZ1, ANKRD30A, TSKU, SEC23B,
KITLG, MDH1, SH3BP5, MRPL34, MT-CO2, NR1I2, DDX41, POU4F3, PISD, SNCB, SAFB2, FAM81A, CMTM8, CSNK1G2, IFNAR1, SLC29A1, SFXN1, RPS15, FAM181B, CACNG1, GRK1, SLC5A4, GNB1, TRIM62, DAGLA,
AZU1, TBC1D14, SMURF2, PRSS38, TGM7, PRMT2IP, CDK11B, ZDHHC4, CD1E, GSKIP, COL14A1, SLC35F3, C10orf143, CAPZA3, SMIM13, SPINK7, NCBP2, ARL2BP, CHN1, PRDM14, MAP3K8, RAB4A, IRF2BP2, TEDC1, FCGRT,
MTG2, NBPF1, UBN2, NPEPL1, SAXO5, RCOR3, ZHX3, BOLL, TRAF7, AIFM3, FAM9A, HTT, LY75, MT2A, LSM4, TNRC6C, VPS26B, NPTX1, FGGY, HMX2, TMEM169, STK38L, SPACA9, TPCN2, ITGAL,
KCNC1, SLC29A3, CLDN15, PRKACG, EIF2B1, GALNT14, DRAM1, GOLIM4, PIP5K1B, RIPPLY2, ZFAND1, DCUN1D5, RAPSN, RORC, TBC1D24, MAIP1, ATP6AP2, BRD3, OPRL1, SLC2A14, TTC23L, SEC13, DNAJB6, BLTP2, RWDD1,
MVD, TRIM39, DDX54, RNPEP, IGFL2, BEGAIN, AS3MT, CCDC8, CLIC6, RCC1, DMRTC2, MTREX, RTL10, FAM110A, PCK2, TBC1D31, NTM, CHRD, CHST14, PTPRJ, RAB3IL1, DUSP22, LMLN, WDR90, SLC22A7,
UBE2Z, ST7L, CCDC17, RAE1, ZNF582, DPP8, STC1, GRK5, TMEM44, ANKRD12, SPATA13, PITPNM3, MAP3K20, SLC46A1, PLSCR1, PAK3, IL17RA, BDNF, PELP1, TMEM163, ADPRS, RPS7, SLC66A2, UNC5B, EPHA5,
CYS1, KIAA0319L, PSMD7, CHRNA7, CFAP276, LNP1, NSUN2, RNF213, CHCHD7, HYAL2, TP53I3, GAPDH, TXNDC11, CDC14B, ADGRD1, CCNE2, ENTPD2, MRPS15, AHRR, GATAD2A, MSANTD1, ASAH2, KLC4, PARG, ATXN7L1,
MOAP1, RAB43, HR, C2CD5, PAMR1, NAP1L1, TEX38, ALOX12B, ERBB2, WNK1, CES4A, TRIM44, HIC1, EPB41L2, BMS1, RHBDD3, SHPK, COL20A1, RGPD8, CACNB4, RMDN1, RECK, ZC3H12D, HNRNPA1, WDR48,
PTPRO, OR4K5, ZFAT, TOR1A, TEX2, CALB1, ANKRD63, CCDC78, TMEM9, SUGCT, CCDC125, ITGA10, MLC1, AK3, ATOSA, ABCA2, PLEKHF1, RAP1A, TMEM38B, NBPF3, SUGT1, PGM3, SOHLH1, HOXD10, ELF3,
RBM17, MARCHF8, EBF3, PPP1R35, TMEM45A, SF3A3, UBR4, PIWIL1, LRP3, AGBL2, IFT70A, FRAT2, CPEB4, WRN, RASA4, VPS41, WASF1, SLC41A3, TLCD4, GDF1, TAFA5, GRAMD1A, CATSPER2, BIN1, LANCL2,
ZCCHC24, MTFR1L, C14orf180, CHRND, STIMATE-MUSTN1, UBP1, KCNQ4, EFHD1, DIABLO, MBD1, LZTS2, CMTM3, DDI2, TSN, FEM1B, TASP1, TET2, TTI1, PPP1R3E, RPLP1, THAP8, NSD3, SLC39A12, POLG, RERE,
SLC13A5, ZNF687, NOP2, NR1H3, KLHL21, RALYL, UBE2N, MSANTD4, IMPDH1, CIMIP1, ZBTB9, XPO6, RBM42, SLC10A7, CACNA1B, DENND3, IQSEC2, VTN, TLCD3B, PIK3CB, SIK2, PCBD2, OGFOD2, GABRG3, KCNIP3,
TEX9, NLRC5, ADGRG1, PKD2L2, EXOC3L4, CHIC2, NRXN2, SIRT3, VSIG10L, GTF2IRD1, IQCE, PCGF3, POLE3, CHL1, UNC5C, FGFRL1, TOMM20, DGCR6L, SLC1A6, PEX11G, ANO1, PLOD1, CPLX2, TH, SLCO2A1,
PHKG2, FAM86C1P, VIPR1, COPZ2, SSR3, RSPH3, SRSF11, QPCT, SLC6A11, ANTXR2, NEK3, EPC2, PRCP, NME9, NT5C, DNAJC3, DMWD, R3HDM2, NAGPA, ERFE, HECTD2, ACYP2, EGR4, RGS11, RAD17,
PCGF1, PGM5, MAP7D1, RPL10A, LPIN1, TXNDC15, RBM12, HCFC1R1, ZFTA, RBM24, ST3GAL5, FCMR, HOMER3, SLC4A10, NUP188, FMNL3, NECAB3, TUB, EIF4A1, MFN2, TMEM50B, MEAK7, CCDC144NL, SORD, ABHD14B,
CPM, ERCC6, IL33, DUSP3, SNAP47, NUFIP1, PCDH7, MXD4, NAA25, TRBV7-3, HSPA9, MATR3, TMEM69, POLR3E, COASY, ZNF30, ZNF236, ENAH, CEP170B, GATA3, PDPK1, ANKRD39, DEFB127, ACVR1C, TLE4,
ZNF496, RNF40, QSOX2, ADGRF3, MAPK9, PDSS1, SCRT1, IRF5, RGS12, PXYLP1, PRDX2, HRH2, TMEM50A, MEIS2, SLC39A13, NRN1L, CHORDC1, BMP8A, H2AX, NDUFB3, CDC6, TAPBPL, TP53TG5, ERG, AKR1A1,
LRRK1, KANSL1L, PPP4R3A, TMEM144, LAMA4, DPH6, C19orf12, ITGA3, IGF2, ZNF213, FAM50A, SMG9, MLPH, COX17, ADAM23, PDGFRA, EPS8, RPLP0, THUMPD1, TIPE3, H6PD, DHRS11, KIF18A, PIK3C2A, GIPC3,
SIVA1, MED12L, BBIP1, NR2C1, MET, DCAF17, DDX17, OXSR1, ENG, CDC42, ZNF598, CCSER2, PLAC9, PTBP1, DLST, AOC1, CCM2L, LRFN2, NID2, ATP6V0A4, NCAPD2, NDUFS7, FN3KRP, TMEM248, BCL2L13,
GNA12, CAD, EPN3, TPSB2, JMY, BAIAP3, IL4R, KBTBD2, PLEKHO2, PDK1, RELB, FBF1, TIGD5, CNIH1, MAGEF1, YIF1A, DOK7, SLC12A2, EVA1C, DSTN, COX6B2, CTNNA3, ZFP57, DDX46, BANP,
RPS27A, POLDIP2, KCNAB1, ANLN, PDAP1, ENPP6, ALG12, HOXA1, CEP83, DERPC, PRKCG, MAP3K14, NPPB, B9D1, GDA, FAM13A, TMOD1, PEX2, UBXN2B, PLA2G2F, GNAO1, WASHC5, TRMT1L, OTOP2, ADORA3,
CYB561, NINL, MLIP, MXRA5, KCNH5, MXRA7, LIPG, ZNF578, UBXN2A, NDRG2, POU4F1, SPEM1, ZXDC, ST7, CHD2, RHBDF2, DLGAP3, NEFH, CAPS2, SLC25A6, PRPF40A, SPG11, UBE2I, KIAA1586, AP2A1,
TUBA4B, KLRG1, PABPC4, PHYHIPL, STARD6, ADCY2, MYO1F, FERMT3, DDX21, ARHGAP28, ADAM18, DTNBP1, TSPAN10, ANK2, CDC50A, SMIM24, GDPGP1, MAPK13, RARA, TPD52L2, QRICH1, TRIM47, IMPA1, CCDC63, AKAP11,
EXOC8, PRRC2A, STK11, GARIN1B, TYMS, DNAJC6, TMEM263, FOXB1, MMP17, CRYBA2, BFSP1, MOXD1, CTRC, NCKIPSD, TTC6, NCBP3, NRIP1, PRKAA1, MAPK3, DOK1, P2RX6, GNE, ARIH1, SSB, DEDD2,
TRMT61B, MDFIC, ZYX, XPA, CDC25B, PON1, PLD5, VEZT, DGKZ, SMG7, ENDOV, GGT5, MED22, SERPING1, SF3A1, ALG5, ODAD1, ARL6IP6, SMARCD3, MAPDA, ADGRA3, MPO, HOXD8, ACAD9, RTF2,
PTRHD1, CRCP, LMF1, ARHGAP27, PPP2R2A, LY6K, GGA2, ST8SIA4, THSD1, BRD3OS, PTK6, NRARP, PTPRU, RAB8A, UBE4B, PKHD1L1, SNAP25, OTUD4, CCDC68, FAM43A, RGS5, LRRC56, BCL6, ARSD, ALDH1L2,
TAL1, ZBTB45, IGFBPL1, NPY, MELK, EBF2, OR2A2, CYB5R4, DHRS7B, BTBD19, MYRF, HOXA7, HERC6, ANKRD54, ZNF652, MKRN2, DNMT1, EIF5B, SH3BGRL3, HAUS5, PIP5KL1, MTRFR, TMBIM6, AK7, H3C1,
SLC22A23, PCDHB2, DIPK2A, ACER2, CHMP2B, ZNF70, PFN2, NRG3, PTPN14, OGDH, VARS1, HARBI1, FAM131C, LMAN2, GTF2E2, OR2T11, ASXL3, EIF1AD, WNT4, DGKE, FIZ1, SPEN, EDF1, PANK2, PDK2,
CAND1, EIF4G2, FZD8, IGLL1, KIFC2, SPON2, CTPS1, FOXA1, RBFOX2, TSC22D3, RALGAPA2, LCN8, DUSP16, ATAD1, AIRE, EXD3, SCNN1D, HACD1, PRKDC, ELOC, VWA3A, CCDC92, MYO1D, TMEM52B, POLR2H,
ZNF382, PLA2G6, CCDC134, LYN, ZNF454, HYLS1, ADCYAP1, PTPN11, MBOAT7, TCF7, SFXN4, HMGXB3, B4GALT6, HFM1, NAXD, KYAT1, RNF38, PPM1H, SLC25A32, PXMP2, ALG3, CCAR2, FBN3, CCDC91, SEMA5A,
CFAP45, TMEM91, LMTK1, GPRC5A, GJA3, TNFRSF25, CDYL2, LAG3, TNS2, GRAMD4, SLC35A5, MID2, LHX3, NT5C1B-RDH14, MXD1, CTSB, DCST1, CCDC144A, WSCD1, PLCB2, TMEM86B, BCAT1, BRAF, XKR9, HMGA1,
DYNC1LI1, ACP6, DCBLD1, HERC4, JADE1, ZBTB7B, PMM2, CCNG2, CYREN, ARFRP1, RPS6KL1, COL5A1, MRPS18A, RAB9B, STX6, GDF6, KLF6, BNIP3, KRT78, SPRY2, MSRB1, MTRES1, MME, CMTM2, IDS,
NPAT, GPATCH2, MCOLN3, THOC1, TFAP2C, HDAC7, USP6, CA8, KCNH6, KLF2, NTRK2, YAF2, LRRC25, VOPP1, UBE2Q2, SACK1F, CFAP43, DTX4, WNT3A, CAMK2A, CCDC171, CD276, RNASE12, MCRIP1, POFUT3,
ITPRID1, SLC35D4, HUNK, ATP1A2, KDM2A, BARX2, GPC5, ZDHHC1, CDHR5, SSTR2, DNAJC1, TRIM14, ANKHD1, IL10RB, RPAP1, SLC25A22, PPAN, CHKB, PLXNC1, ZGPAT, ITSN2, TCTA, GAK, SNN, SIX1,
BID, TXNDC9, GPSM2, NPAS1, GFOD2, CRYBB2, LAMB1, TCF3, NYAP1, DUS2, TJP1, MMP2, LYST, CCDC39, NME6, ARRDC1, ERICH1, CFAP263, ZNF605, TNRC6A, PHLDA3, B4GAT1, MICAL1, DXO, TEAD3,
PRDM8, CBX3, SH3BP1, RTP4, H2AC21, OTUB1, PCIF1, CRTC2, ATP5PF, HLA-DMB, PALD1, TMEM63C, EBI3, TGIF2-RAB5IF, PIERCE1, DNAJC10, NDUFA10, AEBP1, GFPT2, MPDZ, DRAP1, SAMD13, ASCC1, CELF4, RAB20,
HRAS, MRTO4, RRP12, BEND3, SUGP2, SHKBP1, ANAPC10, EPB41L1, PANK1, SLC11A2, CORO1A, TRPM2, ZFP28, ACTN2, SFMBT1, ATAD3A, TNRC18, YEATS2, SYT8, ARL16, INTS9, SUPT3H, CHRNA4, KCTD15, BRAT1,
PCDHGA8, HMGB1, UBE2D2, UGGT2, ECE1, TELO2, BLOC1S4, C1orf122, ADAMTS17, PTPN21, RUNX2, LRTM2, DNAJC14, PTPRS, HMG20A, SCMH1, ZDHHC12, TMEM161A, CACNG7, WFIKKN2, ANXA3, SUPT20H, FAM178B, NAA16, FLACC1,
NHLRC1, TSACC, C7orf25, LRRC40, KCNB1, KLHL17, SRC, LCN2, HIVEP2, SIMC1, CYTH2, PAXX, ATP1A3, FIP1L1, NT5C3B, KCNJ6, ACTR2, LRCOL1, CFAP61, ELMO3, KPNB1, STN1, LTB4R, LOC114841037, SFXN5,
PAXBP1, TAOK2, DLEU1, SLC49A4, PATJ, SSH2, ADGRB3, SUCLG1, LITAF, CLIC1, DTX1, TEAD2, MGAT4A, ARFGEF1, RFNG, TMEM234, RAPGEF3, STX16-NPEPL1, SALL1, MAFK, IRF1, CCDC7, CCDC110, SH3TC1, UCHL3,
DNA2, POU2F3, DLG4, COL19A1, THAP5, DNAJB2, UNC45A, CLPSL1, SALL4, GLOD4, EIF4H, HOXD9, DPH7, CNEP1R1, SECISBP2, CHD4, GOPC, PI4K2A, MCF2L, DEGS2, BRF1, UNC5A, WDR17, SCRN3, PSMG4,
TTLL10, USP10, EZH1, TASOR2, ANGPTL8, CREBBP, TEKT3, CMC2, ANTKMT, TONSL, ZNF512B, KARS1, ANKMY2, CCDC106, TBK1, MARK2, PREX2, SYP, AQP6, FAM110C, ENTR1, CPEB2, PIK3CA, USP21, EFHB,
NUP58, MARS1, SORT1, GUCA1C, ICA1L, EFNA5, ASPA, MCCC2, SLC13A3, BAALC, ACOT13, ERBB4, RBM33, PBLD, TMEM120A, ENOPH1, MXD3, CLN5, RBM46, ANKLE1, ADCY4, GSTCD, KCND3, TSPO, MYO9B,
C11orf21, PRSS22, AGAP6, ATOH8, ANHX, SMIM43, HDDC3, SHOX2, YJU2B, LYPD6, IGF2BP3, MMP16, DCAF8, GCLC, FRY, SDK1, PML, HEBP1, DYDC1, NOS3, ODC1, ITGB1, UPF1, ACSBG1, HRH1,
ABCA3, DNER, INPP5K, LIME1, IL23A, LAMC3, RBFOX3, SF1, GAA, CEMIP, SMPD2, BCL2, TPM1, ZNF570, H3-3A, MRPL48, SLC39A14, C19orf38, MOK, KDM7A, NAP1L3, TRAPPC12, SCN4B, BLCAP, NR3C1,
ASPNAT, SPATA6, CDCA7, SFI1, OCLN, PIGC, AFTPH, PCDH17, SLC6A9, USP36, HDAC3, SEC61G, FKRP, UROS, PAFAH1B3, MAP4, COQ2, TRIM71, PLA2G4B, RGS14, SLC35C1, NPW, UNC13A, FMNL1, MTA1,
TMEM134, PTK7, ZNF610, CUL7, PLOD3, PLCL1, TMEM198, KIAA0930, DMTN, SCAMP4, GHR, DHX37, PPP3CA, ACAN, COMMD3-BMI1, ATAD3C, FAM174B, AVPR1A, STK26, NAA30, E4F1, NAA38, RTL8A, OPA3, MED13,
STEAP1B, BAIAP2L2, NTRK1, ZDHHC24, INTS11, FHOD1, SLC26A8, PLEKHH1, MRPS27, TKFC, TAOK1, MDGA2, ACTB, SPATA20, PACSIN3, RASSF6, CDCA7L, ACACA, LETM2, SHTN1, EHD1, PLPP5, FAM171A2, RINL, SMAD5,
TM6SF2, BAMBI, KATNB1, DRG2, KRTAP5-5, FAM3B, MLXIP, RNF166, RAB3IP, NIM1K, HNF4G, OR2A14, RNF224, CD44, PASK, PDZD7, NECTIN3, PEG3, DOK4, MT-CO1, GAS6, CD163, LSR, PPP1R9A, BBS9,
C19orf73, MAFG, PWWP2B, CATSPERE, TINF2, NUMA1, P3H4, DLG5, MEI1, TGDS, MSC, MTR, PCMT1, RNF217, KLHL20, PKN3, MPRIP, NICOL1, SNX33, CHMP3, TSEN2, AVL9, IL11, PCSK4, NAPB,
TP53BP1, SRM, FOSB, ZNF558, MAPK1, CAPRIN1, EEF1A1, C1orf167, S1PR5, MROH8, SLC20A2, NFIA, RAB11A, TLCD4-RWDD3, ELF2, SLC6A19, MATN2, CCND3, KRT86, KIF13A, EP400, PSMD13, PRR5, SLC46A2, SUN2,
KCNAB3, COXFA4L3, HLA-DPB1, PTH1R, IL27, ICAM2, RALB, AKR1B1, DMRT1, PTPRM, ZNF181, PALM3, UBE2L6, SHC1, SOX13, MICAL3, DIAPH3, SIDT1, EMG1, STK36, UGGT1, MYOM2, LRRC47, IL9R, MYCBP2,
PLAAT3, PLD3, TMPRSS2, SLC50A1, TSLIG1, SFT2D1, CCDC124, CABP4, SMTNL2, CALHM6, AARS1, SS18L2, TPO, DCLK2, KAT6B, TFAP2E, SNX31, CCNL1, ASS1, TNK1, VPS53, SMPD1, EHMT2, SLC6A17, MYO18A,
RFLNA, DLX1, DSN1, SVIL, SLC35D2, MED8, CARNMT1, TTC29, RALA, C12orf76, NECAB2, PRICKLE2, B4GALT2, TFG, RILPL2, BMP2K, THEMIS2, ARHGAP22, SCRIB, USP4, CAPZB, TMEM131L, WDR41, KDM2B, ATXN2,
RAB26, PPP6R3, PAQR9, BTBD8, HGSNAT, CCDC25, BTRC, CEP85, ADAM2, DYNLT2B, CFAP99, MAPKAPK3, OSM, GABRA4, RPS6KA4, TATDN2, VWF, CIAPIN1, RAB6B, ANKRD23, ENTPD4, SRRM1, CLDN18, TTLL11, L3MBTL1,
CPNE5, GK2, ZNF799, FBXO42, DSCC1, VWA3B, MARS2, CYP4F11, SMC5, KRT33A, TUBB6, MARCHF2, GRIN2C, MTMR1, LRP10, SPRYD3, FAM174C, CCL28, TOMM22, DKC1, ZNF706, AHNAK, PDS5B, NPHS1, DDX6,
TSG101, PSMA2, CDCA5, GRK2, HTRA2, RUNX1T1, RNASE4, ADGRG3, PRR18, TDRKH, CCDC102A, FBN2, C19orf67, BLMH, SAMD3, NIT2, ISCU, PARPBP, NIPSNAP1, CDH23, STMN1, ILDR1, CABLES1, THY1, MISP3,
EIF3F, RAG1, CSF3R, FANCG, MORC3, FKBP7, POMK, SEMA4G, SPATS2L, KBTBD11, G6PC3, CFAP77, ADAMTS2, SLC4A11, MACROH2A1, TCERG1L, CAPN10, SVIP, MACIR, ERP29, ACY1, MPPED2, USP33, PKIG, SYNPO2,
MACROD1, TRBV20OR9-2, TMEM89, GRID2IP, CABP2, CCDC102B, CERS4, TENM3, COBLL1, CPNE1, ZFAND5, SLC71A1, TULP2, TAF7, PPIL6, CREB3L1, TMEM176B, ERC1, MTHFD2L, DYNC2I2, PNPLA6, NFS1, APBA3, RNASEK-C17orf49, EID3,
CAMTA2, ATP5PD, ZNF618, ATP8A2, NDUFS5, ACTA1, NUCLEOLIN, SLC35F5, GZMM, CIDEB, CXCL12, HACD3, APBB3, ADSS2, PDE4A, PNRC2, EIF4ENIF1, VGLL4, KLC3, KRTAP4-3, ATG16L1, PDLIM7, ZNF174, CCDC71, TRIML2,
KPTN, GJC2, ZBTB44, DCLRE1C, MFGE8, TNIP2, ZNF12, MMP19, KHSRP, PAM16, PDLIM4, TERF2IP, ZNF607, SNX16, LMBR1L, NUCB2, POLD1, PRSS41, MGME1, PSME3, MRGPRX1, TMEFF2, CMTM1, SLC9D1, AP3M1,
LHX2, ATP6V1H, P4HA2, PABIR1, LPCAT1, ZIC1, DNAJC28, RIC8A, CORO1C, COX5B, KRT17, GLTP, GPR132, SMO, HSPA12A, KIAA0232, CACNG8, TRPC1, RANBP3, PRDM4, AMFR, TBX18, MGAT4D, STX16, KPNA2,
GPATCH8, FBXL16, PSMD1, RBM38, CA5A, NBEA, ROBO1, LYSMD2, WIPI1, ZBTB35, SIRPA, GDF5, ITM2B, ESPL1, SNORC, EEF1A2, PPCS, UTRN, IRAK2, ASMTL, CLPSL2, MCF2, TGFBR3, RUVBL2, MAT2A,
FXYD3, VIM, ALDH6A1, ZFP64, INSL6, WWTR1, ADISSP, MMP28, RPAP3, ANKLE2, CACTIN, YY1AP1, HP1BP3, SEC61A1, SNAPC5, SRSF1, ZNF488, TDRD1, L3MBTL4, FAXC, CASC3, PPP6R1, PLPP2, SLC27A3, SAP130,
KCNK12, RPL5, HS3ST5, KIF14, CEP112, RAB31, XPO4, RSRC1, BIN2, PCLAF, KMT2B, PAFAH1B1, CD2, NUP50, NLGN4X, HIGD2A, TMEM54, MAP3K21, NMNAT1, RAD50, FUBP3, ADD2, ISOC2, DUSP6, SMPD3,
ZFP36L2, BUB3, RGS7, CENPP, TPRN, GREB1L, PLEKHG4, IGFBP5, PRSS35, BMAL2, PHTF2, VPS52, JTB, SLAIN1, PRR34, BHLHE23, CYP26C1, TMED2, NECAB1, SFMBT2, IL38, SPESP1, GPAM, PHF21A, BACH2,
TDRD10, TAF5L, SLC67A1, CHPF, TSLIG3C, AIMP2, SUCLG2, CROCC, CYP24A1, CCL4, HAUS2, ATP6AP1, SSTR3, GBA2, TMEM179B, KCP, RAB5IF, ENTPD8, GRP, MAP2, XXYLT1, ST3GAL6, PKNOX2, MKS1, PMP22,
B3GNT4, DYNLL1, EFCAB8, SREBF1, RFWD3, CCNY, FOCAD, PNMT, ACOT7, ZDHHC17, HRH3, EPB41L5, MAN2B2, ZNF787, PLAAT1, GPX4, PYDC1, SLC8B1, FRAS1, CASP3, PASD1, PSKH1, MGMT, TUBG1, IQCH,
PPP1R42, SOX5, FST, MREG, RPS8, PPFIA3, UBA5, SNRPG, PHTF1, CHEK1, BCL11A, QDPR, SCD, TANGO2, FBXW7, ADAMTS3, KIF18B, TXNRD1, LEAP2, DPCD, LYPLA2, PPA2, RBPMS2, NT5E, ZNF709,
FADD, CHTF18, EWSR1, GPI, ALPL, PRRC2C, IP6K3, NADK, CD83, PPARGC1B, PTPRG, BOD1L1, HEYL, CROT, CLK2, TGM5, FERMT1, MAPK8IP2, GINS2, SH3BP2, DDR1, NKX6-2, SPRED2, INTS15, FES,
SMYD2, RNF4, GDPD5, SS18, DENND1B, PAX8, GRM5, ZNF341, KATNAL2, OTUD3, LENG8, TRPM7, CUX1, STIM2, DSC3, NEU4, C1orf74, SPIN3, EXOSC8, USP39, PPP2R3A, KATNA1, CHST5, SHB, KCNG3,
SCAF4, TMTC1, CKLF, ROCK2, NKPD1, POLR1C, ITIH5, FBXO7, CLDN3, SLIT2, C16orf95, LYL1, UBA52, SUMF2, ITPKB, PCMTD2, RTTN, LARP1, ULK4, FTCD, ZNF485, LIMK2, FBXO15, ALPP, PRPS2,
GSK3B, CDC42SE2, KDM4C, RANBP2, GABPB1, SDK2, RIPK2, DOCK5, RPL18A, MRTFB, CERKL, ESYT1, NKAIN2, PIAS3, STX3, FER, SYCE1, CST2, TNFRSF13C, BOP1, SLC34A1, PTPMT1, UGT2B15, HSF1, SULF1,
MYO19, NIBAN1, GHRHR, SLC25A15, PRMT3, DBR1, G3BP1, CYYR1, RELL2, FKBP11, AQP12A, CNMD, PCGF2, GSTO2, SYCP2, CRYBG2, AK5, ARPC3, DFFB, COQ8B, ACP5, HSPA14, DEPDC1, ZFP36L1, MTSS1,
FBLN1, TNIK, FAM47E, SNX14, POLR2F, SLC17A9, VEPH1, CCNI2, FOXO6, UCN2, NTN4, ZFAND3, FOXE1, PEX1, ILDR2, BRWD1, BICD1, CLINT1, SERINC2, GPR143, TSTD3P, CLTA, LRCH4, ACOX2, MFF,
BABAM2, FGF18, GGNBP2, FH, SSUH2, DAB2IP, GART, POLI, ZNF589, GTF2E1, COL4A2, CAMK2B, USP48, SATB1, CCDC71L, FAM229A, TOR2A, ST8SIA2, PTCD3, KRTAP24-1, ANKRD10, NSD2, CTTNBP2, SLFN5, STAU1,
DOHH, ATP5F1B, GDF10, ZG16B, R3HDM4, PNPT1, JOSD1, DAO, MYCN, NIPSNAP3B, CENPX, HIRA, NCOA2, GALC, ETFA, SSH3, OBSL1, ANKIB1, YWHAH, LPAR1, ADAM12, METTL5, PCDHA10, POLR2C, WDR97,
TLCD2, HENMT1, PIGL, YIF1B, SHISA9, TMEM116, FAM227B, ANKRD29, ADRA1A, CAB39, XBP1, TRPC4AP, EIF2AK2, HMX1, MMRN2, SLC25A1, CCDC59, MIR9-1HG, ZBTB4, INTS10, PNMA5, SLC32A1, TRIM41, EPRS1, FOXRED2,
CSK, KBTBD8, LMX1B, ATG16L2, MYOZ3, DLL1, B4GALNT1, ZNF334, GNAS, TMEM231, CBLN2, PTPRF, SOCS7, ARID1B, KLF1, SQOR, CPLX3, SLC34A2, PECAM1, NT5DC3, HDHD3, VDAC2, EIF4EBP2, CTBP2, TMEM254,
MMEL1, VKORC1L1, TRIP4, SMPDL3A, GCH1, PPHLN1, EVI5L, PROKR1, LYPLAL1, GTF3C5, PIP4P1, NUP153, SYNGAP1, MKRN1, CLEC20A, KSR2, USP9X, SORCS1, LY6H, ADAMTS10, TMX4, CKLF-CMTM1, LMF2, TUBA3E, GPX3,
KLF11, RNF216, AP3D1, ADAMTSL5, ZNF775, RNF123, CYP1A1, SORCS3, RALGPS1, SOD1, FERMT2, ATOH1, RXFP3, ZSWIM5, CFAP298-TCP10L, INTS8, KPNA1, COL12A1, CYP3A7, HBQ1, PKN1, ZNF781, ARHGEF16, WDR18, NPM2,
CACNA2D3, NFE2L2, ITGA2, ITM2C, ADAP2, ZNF853, TIGD7, ALKAL1, EGR2, FN3K, PDCL3, FRG2C, PNLDC1, NELL2, TRPM3, ABHD11, CHGB, ZBED8L, SLC43A1, STPG1, ATG101, ATP13A3, TPMT, ATG13, TMEM250,
SUB1, KYAT3, PIK3C2G, CKAP4, TCF7L1, GPALPP1, LINC02881, ZPBP2, MORN1, EEF2K, AFAP1L1, GSPT1, ZNF573, HNRNPR, CACNA1F, DDAH2, CDR2, PRADC1, SOBP, TIGD6, NMRK2, FANCD2, METRNL, SLC26A10P, SLC25A10,
CFAP73, GET1, CCT3, SRD5A3, GNG11, MT-CYB, PGBD3, TEX29, NAPEPLD, AHI1, TCAIM, POC1A, MRPL55, LAYN, LEKR1, ANKRD17, ERGIC1, AAK1, SPNS1, NIPAL4, CNOT7, NKX2-2, RAB19, TAF12, KIAA1958,
TATDN3, TYK2, FUT8, EPHB4, NCKAP5L, CYTH4, SPNS2, HAGHL, KCNH8, NUDT22, CD300LD, ATPSCKMT, ERO1A, SKA3, ZDHHC16, TJP2, ETNK1, CTNNBIP1, PLEKHD1, FSAF1, FBN1, MRAP, KANK4, DCLRE1A, TSPAN14,
HINT2, TIGAR, CPTP, ATG5, YES1, GDNF, SUCO, ZBTB48, ELOA2, ACAA2, AMOTL2, PCTP, ADRM1, NALF1, NFIB, ITGA6, MARK1, MITF, ZNF568, RIPK4, ATP2B4, CHGA, CNR1, FEZ1, PAWR,
GALR1, HGS, GAL, OCEL1, SMAGP, SLC66A3, RCAN2, POU6F2, HCFC1, PTGES2, SHISA2, GSK3A, RAC1, SCUBE1, PPP6C, FGF8, MICU3, SETMAR, SLC26A1, PODXL2, ICE1, LAT, ZW10, ZNF532, KCNH2,
CXCL2, LIMD1, H2AC11, ZNF385D, SYCE2, NSFL1C, THEM6, EIF4A3, ANKRD13A, RAC3, SRXN1, GABRB3, RPS6KA5, VPS8, BRINP1, LRRN1, CITED1, VANGL1, BBS2, PIP4K2C, SAMD4A, ATG14, CD2BP2, TLCD1, ZNF112,
RAB29, LIPE, PARP9, SPIDR, PPIE, TBL2, HHAT, SBDS, ZNRF1, FURIN, GINS4, PDCD6, AP1G2, IRF8, TRAJ52, ZNF852, ATOSB, PLEKHG4B, METTL22, CHUK, TFR2, NUDT5, CACNA1E, VHL, HOXC6,
NDUFB9, DPP6, PPOX, PRSS12, KLHL5, MSL1, XPR1, TAPT1, AVEN, TMEM129, AKR1E2, CDC16, FOXQ1, DEPDC4, YKT6, RAPGEF5, CLOCK, SP4, SEMA5B, ZNF439, ZNF10, JSRP1, PIM1, ZNF707, PMEL,
METTL25, ARHGAP33, FGF22, USP22, MIGA2, KLHL27, TXNRD2, TMX1, SERPINE2, PALM2AKAP2, RO60, RBP1, PURG, MAOB, F2RL1, CCER1, CLCNKB, IFT74, HOXB8, OSTF1, IRX2, OLIG1, MDGA1, RBBP9, EZR
